arteriolosclerosis
Homo sapiens, Rat Genome Database disease ontology annotations

An arteriosclerosis that is characterized by thickening of the wall of the small arteries and arterioles, caused by deposition of hyaline material in the wall or concentric smooth muscle wall hypertrophy, and results in lumen narrowing and tissue ischemia.

Identifier: DOID:5162
Synonyms: Arterioloscleroses
Parent terms: is a arteriosclerosis
Evidence codes: IEP expression pattern

Genes annotated directly (1):
- C3 (complement C3): IEP PMID:22863782
